Organism: Arabidopsis thaliana
Source: Gene Ontology annotations
Aspect: molecular function
Evidence codes: IBA biological aspect of ancestor; IDA direct assay; IEA electronic annotation; IMP mutant phenotype; ISS sequence or structural similarity

Genes annotated directly (34):
- PAP21: enables, IEA; IBA; ISS PMID:16244908
- PAP10: enables, IDA PMID:21941000; IEA; IBA; ISS PMID:12021284; 1 more
- PAP24: enables, IEA; ISS PMID:16244908
- VSP2 (vegetative storage protein 2): enables, IDA PMID:16258019; IDA PMID:23166664; IEA; IBA
- AT1G25230 (Calcineurin-like metallo-phosphoesterase superfamily protein): enables, IEA; IBA
- PAP20: enables, IEA; IBA; ISS PMID:16244908
- PAP13: enables, IEA; IBA; ISS PMID:12021284; ISS PMID:16244908
- PAP26: enables, IMP PMID:23125358; IEA; IBA; ISS PMID:16244908
- PAP2: enables, IMP PMID:22269069; IEA
- PAP15: enables, IDA PMID:19587103; IDA PMID:19633233; IEA; IBA; 1 more
- PAP14: enables, ISS PMID:16244908
- PAP22: enables, IEA; IBA; ISS PMID:16244908
- PAP18: enables, IEA; IBA; ISS PMID:16244908
- PAP3: enables, IEA; IBA; ISS PMID:16244908
- PAP5: enables, IEA; IBA; ISS PMID:16244908
- PAP23: enables, IDA PMID:16244908; IEA; IBA; ISS PMID:16244908
- TLP18.3 (thylakoid lumen 18.3 kDa protein): enables, IDA PMID:21908686; IBA
- PAP8: enables, IEA; IBA; ISS PMID:12021284; ISS PMID:16244908
- LPP2: enables, ISS PMID:16244908
- AT4G29260: enables, IDA PMID:30466593; IEA; IBA
- PAP16: enables, ISS PMID:16244908
- VSP1 (vegetative storage protein 1): enables, IDA PMID:23166664; IEA; IBA
- PAP7: enables, IEA; IBA; ISS PMID:12021284; ISS PMID:16244908
- PAP11: enables, IEA; IBA; ISS PMID:12021284; ISS PMID:16244908
- PAP28: enables, ISS PMID:16244908
- PAP27: enables, IEA; ISS PMID:16244908
- PAP29: enables, ISS PMID:16244908
- PAP6: enables, IEA; IBA; ISS PMID:16244908
- PAP12: enables, IMP PMID:23125358; IEA; IBA; ISS PMID:12021284; 1 more
- AT4G29270: enables, IEA; IBA
- PAP9: enables, IEA; ISS PMID:12021284; ISS PMID:16244908
- PAP19: enables, IEA; IBA; ISS PMID:16244908
- PAP17: enables, IEA; IBA; ISS PMID:16244908
- PAP25: enables, IDA PMID:25270985; IEA; IBA; ISS PMID:16244908

Genes annotated directly: enables, IEA (7):
- AT2G38600
- AT1G13750
- AT4G25150
- AT5G51260
- AT5G44020
- AT1G04040
- AT3G44620

GO term: acid phosphatase activity
Catalysis of the reaction: an orthophosphoric monoester + H2O = an alcohol + phosphate, with an acid pH optimum.
Identifier: GO:0003993
Parent terms: is a phosphatase activity
